# NVP-BHG712 isomer (part 2 of 3)

Organism: Homo sapiens
Source: Probes & Drugs

Targets, continued:
- WFS1: biochemical pActivity 5.58
- CTNND1: biochemical pActivity 7.23
- DKC1: biochemical pActivity 5.22
- FIBP: biochemical pActivity 7.77
- KRT18: biochemical pActivity 6.24
- STMN2 (stathmin 2): biochemical pActivity 4.98
- RPS27L (ribosomal protein S27 like): biochemical pActivity 8.37
- EBNA1BP2: biochemical pActivity 7.37
- ZC3H18: biochemical pActivity 8.09
- CDC42BPB: biochemical pActivity 8.06
- MAP7: biochemical pActivity 8.13
- COXFA4: biochemical pActivity 4.15
- MAL2: biochemical pActivity 5.77
- AAAS (aladin WD repeat nucleoporin): biochemical pActivity 7.27
- SEPTIN9: biochemical pActivity 6.96
- TBC1D5: biochemical pActivity 7.58
- CNN2: biochemical pActivity 4.1
- MMGT1: biochemical pActivity 5.59
- PSTPIP2: biochemical pActivity 7.64
- YARS1: biochemical pActivity 7.24
- OCIAD2: biochemical pActivity 5.49
- CLIC4: biochemical pActivity 7.27
- ARPC5L: biochemical pActivity 7.58
- ECPAS: biochemical pActivity 5.94
- HNRNPF: biochemical pActivity 6.46
- BMPR1B: biochemical pActivity 4.43
- YWHAE: biochemical pActivity 7.32
- RAB7A: biochemical pActivity 6.36
- PSMA3: biochemical pActivity 8.08
- TOP2A: biochemical pActivity 7.25
- UFM1 (ubiquitin fold modifier 1): biochemical pActivity 7.42
- RPN2 (ribophorin II): biochemical pActivity 7.22
- CTSC: biochemical pActivity 5.73
- POLR1G: biochemical pActivity 5.83
- TBKBP1: biochemical pActivity 7.32
- XPNPEP1: biochemical pActivity 6.81
- STRAP: biochemical pActivity 7.75
- JAK1: biochemical pActivity 7.55
- ARPC4: biochemical pActivity 4.8
- RHOT2 (ras homolog family member T2): biochemical pActivity 4.01
- COX6B1 (cytochrome c oxidase subunit 6B1): biochemical pActivity 4.46
- ATP5F1C: biochemical pActivity 5.61
- IDH1: biochemical pActivity 7.19
- SF3A1: biochemical pActivity 7.57
- ITGB6 (integrin subunit beta 6): biochemical pActivity 5.59
- CTSA: biochemical pActivity 7.26
- EPHA2: biochemical pActivity 5.59; cellular pActivity 6.96
- USE1: biochemical pActivity 4.76
- PDS5A: biochemical pActivity 5.55
- PTDSS1: biochemical pActivity 7.09
- EEF1B2: biochemical pActivity 6.18
- HSPD1: biochemical pActivity 6.83
- SYK: biochemical pActivity 6.74
- AHNAK: biochemical pActivity 6.96
- MAGT1 (magnesium transporter 1): biochemical pActivity 6.16
- NUP210: biochemical pActivity 5.23
- TANK: biochemical pActivity 7.49
- EIF3J: biochemical pActivity 6.27
- TCEA1 (transcription elongation factor A1): biochemical pActivity 7.6
- UBXN1: biochemical pActivity 4.58
- USP5: biochemical pActivity 8.01
- TTK: biochemical pActivity 4.26
- GTPBP10: biochemical pActivity 7.23
- NASP: biochemical pActivity 7.09
- MTX1: biochemical pActivity 6.93
- FAM120A (family with sequence similarity 120 member A): biochemical pActivity 8.44
- TRIM59: biochemical pActivity 8.24
- SMAD2: biochemical pActivity 7.48
- SLC5A6: biochemical pActivity 6.27
- POLR2B: biochemical pActivity 6.74
- CAMKK2: biochemical pActivity 5.17
- VKORC1L1: biochemical pActivity 5.6
- EIF4B: biochemical pActivity 10.0
- UTP20: biochemical pActivity 7.85
- SUMO2: biochemical pActivity 4.74
- MAT2B: biochemical pActivity 7.28
- CHLSN: biochemical pActivity 4.41
- RPS16: biochemical pActivity 6.46
- PA2G4: biochemical pActivity 6.44
- HSPA9 (heat shock protein family A (Hsp70) member 9): biochemical pActivity 7.52
- PLK4: biochemical pActivity 5.66
- SORD: biochemical pActivity 7.25
- U2AF1: biochemical pActivity 6.86
- TCF12: biochemical pActivity 4.13
- HSPH1: biochemical pActivity 5.06
- SNX3: biochemical pActivity 7.35
- MAP4K3: biochemical pActivity 4.73
- PRPF8: biochemical pActivity 6.26
- CLTC: biochemical pActivity 7.67
- PSMD14 (proteasome 26S subunit, non-ATPase 14): biochemical pActivity 4.97
- SERPINB6: biochemical pActivity 7.26
- SPG11: biochemical pActivity 6.16
- KHSRP: biochemical pActivity 5.41
- SEC23A (SEC23 homolog A, COPII component): biochemical pActivity 5.31
- RPS27 (ribosomal protein S27): biochemical pActivity 6.33
- EEF1D: biochemical pActivity 7.27
- PAPSS1: biochemical pActivity 4.51
- EPHB6: biochemical pActivity 5.42
- FDFT1: biochemical pActivity 5.53
- TGFBR1: biochemical pActivity 7.7
- PDGFRB: biochemical pActivity 5.06
- IDH3B: biochemical pActivity 4.25
- LARP1: biochemical pActivity 5.77
- ARFGEF1: biochemical pActivity 6.29
- KIFC1: biochemical pActivity 4.94
- FTH1: biochemical pActivity 4.4
- PYCARD: biochemical pActivity 4.22
- XPO5: biochemical pActivity 5.43
- CAD: biochemical pActivity 8.35
- RPL35: biochemical pActivity 8.11
- CNDP2: biochemical pActivity 7.15
- ANP32A: biochemical pActivity 4.91
- BCAS2: biochemical pActivity 6.02
- VAC14: biochemical pActivity 5.44
- SELENOI: biochemical pActivity 6.09
- THUMPD1: biochemical pActivity 4.12
- ERCC2: biochemical pActivity 4.71
- MSH2: biochemical pActivity 7.28
- RANBP1: biochemical pActivity 5.09
- PRPF6 (pre-mRNA processing factor 6): biochemical pActivity 5.68
- AP3S1 (adaptor related protein complex 3 subunit sigma 1): biochemical pActivity 5.61
- NSF: biochemical pActivity 5.46
- TMT1A: biochemical pActivity 5.6
- COG7: biochemical pActivity 5.43
- ILK: biochemical pActivity 4.17
- CHD3: biochemical pActivity 5.87
- HDAC1: biochemical pActivity 5.93
- DDX24: biochemical pActivity 7.0
- RPS29: biochemical pActivity 8.03
- RPS6KA5: biochemical pActivity 5.73
- BCCIP: biochemical pActivity 5.8
- HMGB1: biochemical pActivity 7.3
- ACAT1: biochemical pActivity 6.27
- RPL10: biochemical pActivity 5.24
- ABL1: biochemical pActivity 6.14
- TBK1: biochemical pActivity 5.61
- SCAMP3: biochemical pActivity 6.0
- PPP1CC (protein phosphatase 1 catalytic subunit gamma): biochemical pActivity 5.54
- ARCN1: biochemical pActivity 5.08
- MYO1B: biochemical pActivity 5.17
- PIGS: biochemical pActivity 6.59
- RRBP1: biochemical pActivity 6.56
- RTN3: biochemical pActivity 7.69
- LNPEP: biochemical pActivity 6.53
- POLR2E: biochemical pActivity 8.25
- UBR4: biochemical pActivity 6.23
- HCK: biochemical pActivity 7.54
- RAB35: biochemical pActivity 6.63
- CSK (C-terminal Src kinase): biochemical pActivity 6.0
- FAM222B: biochemical pActivity 6.96
- LDHB: biochemical pActivity 5.0
- PTBP3: biochemical pActivity 7.74
- HSPA8: biochemical pActivity 5.79
- SCP2 (sterol carrier protein 2): biochemical pActivity 4.49
- SUGT1: biochemical pActivity 5.39
- FKBP4: biochemical pActivity 6.26
- UNC119: biochemical pActivity 4.46
- MT-ATP6: biochemical pActivity 6.21
- NDUFS1: biochemical pActivity 6.02
- GART: biochemical pActivity 6.87
- UQCRC2: biochemical pActivity 8.21
- PIP4K2C: biochemical pActivity 8.28
- EPCAM: biochemical pActivity 9.33
- NEDD8: biochemical pActivity 4.55
- MRPS22 (mitochondrial ribosomal protein S22): biochemical pActivity 8.99
- LAMP1: biochemical pActivity 7.5
- RPL28: biochemical pActivity 7.26
- HADHA: biochemical pActivity 7.23
- RPS11: biochemical pActivity 7.72
- TECR: biochemical pActivity 5.88
- NEK2: biochemical pActivity 6.65
- SEC16A: biochemical pActivity 8.28
- SKP2: biochemical pActivity 8.62
- CUL3: biochemical pActivity 6.07
- CAPRIN1: biochemical pActivity 6.3
- URB2: biochemical pActivity 5.67
- CDR2: biochemical pActivity 6.96
- SYNCRIP: biochemical pActivity 6.53
- RPL12: biochemical pActivity 7.29
- PCBP1: biochemical pActivity 7.28
- MPDU1: biochemical pActivity 7.22
- CDC16: biochemical pActivity 7.17
- TKFC: biochemical pActivity 4.51
- CFAP410: biochemical pActivity 6.3
- IGF1R (insulin like growth factor 1 receptor): biochemical pActivity 5.26
- TIA1: biochemical pActivity 6.32
- DCTPP1 (dCTP pyrophosphatase 1): biochemical pActivity 7.54
- FASTKD5: biochemical pActivity 6.5
- XPO7: biochemical pActivity 7.76
- PDHA2: biochemical pActivity 5.33
- EIF4A3: biochemical pActivity 7.13
- EIF3G: biochemical pActivity 7.98
- GFPT1: biochemical pActivity 6.16
- PDCD4: biochemical pActivity 6.9
- FMNL1 (formin like 1): biochemical pActivity 4.69
- TAOK2: biochemical pActivity 5.6
- COMT: biochemical pActivity 6.77
- CFL1: biochemical pActivity 7.21
- POLR2H: biochemical pActivity 6.39
- SYPL1: biochemical pActivity 7.29
- PSME1: biochemical pActivity 5.59
- PKM: biochemical pActivity 6.76
- LATS1: biochemical pActivity 7.16
- SPTLC1: biochemical pActivity 6.97
- OGDH: biochemical pActivity 4.9
- HNRNPR: biochemical pActivity 8.09
- INA: biochemical pActivity 6.33
- TXLNA: biochemical pActivity 5.45
- TMSB10: biochemical pActivity 7.38
- EIF3A: biochemical pActivity 7.12
- CERS2: biochemical pActivity 5.44
- HSPB1: biochemical pActivity 7.96
- GOLGA3: biochemical pActivity 7.22
- EPHA5: biochemical pActivity 6.23; cellular pActivity 6.68
- NDUFA5: biochemical pActivity 6.61
- TTLL12: biochemical pActivity 5.1
- PSMD13: biochemical pActivity 4.23
- CHCHD6: biochemical pActivity 7.24
- PSMA7: biochemical pActivity 4.76
- PDIA3: biochemical pActivity 6.99
- G3BP1: biochemical pActivity 7.06
- PDCD6IP: biochemical pActivity 5.37
- LAMP2: biochemical pActivity 5.76
- GLRX3 (glutaredoxin 3): biochemical pActivity 6.94
- MARK2: biochemical pActivity 7.68
- SLC16A3: biochemical pActivity 5.56
- CAPNS1: biochemical pActivity 4.95
- RNPEP: biochemical pActivity 7.38
- DNAJC10: biochemical pActivity 5.49
- APMAP: biochemical pActivity 7.15
- FES: biochemical pActivity 7.94
- PSMA4: biochemical pActivity 4.88
- QARS1: biochemical pActivity 4.77
- CCT8: biochemical pActivity 4.36
- SLC25A17: biochemical pActivity 8.44
- TXNRD1: biochemical pActivity 6.72
- MAP4K4: biochemical pActivity 6.65
- STOM: biochemical pActivity 7.72
- PSMA1: biochemical pActivity 5.01
- PHKG2: biochemical pActivity 7.75
- ELAVL1: biochemical pActivity 4.78
- PPM1G: biochemical pActivity 4.46
- SEC61B (SEC61 translocon subunit beta): biochemical pActivity 5.52
- PPT1: biochemical pActivity 4.57
- CG-1B: biochemical pActivity 7.62
- OPA1: biochemical pActivity 7.14
- FKBP1A: biochemical pActivity 8.24
- SRSF1: biochemical pActivity 7.25
- STK11: biochemical pActivity 7.82
- ELOB: biochemical pActivity 4.59
- ALG3: biochemical pActivity 7.54
- ATP6V1B2: biochemical pActivity 7.68
- VDAC3: biochemical pActivity 7.63
- PSMD2: biochemical pActivity 4.83
- AZI2: biochemical pActivity 5.34
- AHCY: biochemical pActivity 7.27
- IPO7: biochemical pActivity 7.74
- PRDX1: biochemical pActivity 5.01
- POF1B: biochemical pActivity 7.33
- YIPF5 (Yip1 domain family member 5): biochemical pActivity 7.23
- VDAC1: biochemical pActivity 7.25
- CTPS1: biochemical pActivity 4.89
- RPS9: biochemical pActivity 9.63
- CUTA: biochemical pActivity 4.89
- INF2: biochemical pActivity 6.94
- SPTAN1: biochemical pActivity 6.92
- PKN1: biochemical pActivity 6.67
- ULK3: biochemical pActivity 7.45
- PGK1: biochemical pActivity 7.24
- TM9SF3: biochemical pActivity 7.66
- ARRB1 (arrestin beta 1): biochemical pActivity 7.34
- NOP56 (NOP56 ribonucleoprotein): biochemical pActivity 5.4
- SUN2: biochemical pActivity 6.95
- SURF4: biochemical pActivity 7.82
- PSMD7: biochemical pActivity 7.15
- SLC38A7: biochemical pActivity 5.82
- TBCA: biochemical pActivity 8.04
- DUT: biochemical pActivity 7.43
- UNC93B1: biochemical pActivity 6.87
- FANCD2: biochemical pActivity 5.64
- LGALS3BP: biochemical pActivity 7.09
- MAP2K1: biochemical pActivity 7.24
- BYSL: biochemical pActivity 5.49
- SSR3: biochemical pActivity 7.3
- LPCAT3: biochemical pActivity 5.11
- AGPS: biochemical pActivity 6.31
- TCP1: biochemical pActivity 7.09
- ACADVL: biochemical pActivity 7.29
- SARAF: biochemical pActivity 6.83
- PDIA6: biochemical pActivity 7.2
- RPAP1: biochemical pActivity 8.19
- DDX3X: biochemical pActivity 8.16
- ACTL6A: biochemical pActivity 4.9
- NIT2: biochemical pActivity 8.58
- SSRP1: biochemical pActivity 5.44
- RAN: biochemical pActivity 6.94
- ERP29: biochemical pActivity 7.23
- THOP1: biochemical pActivity 5.7
- TMEM70: biochemical pActivity 4.08
- RFC3: biochemical pActivity 7.3
- HLA-C: biochemical pActivity 5.68
- PPP2R5D: biochemical pActivity 4.77
- COPG2: biochemical pActivity 7.29
- TNK2: biochemical pActivity 5.33
- INSR: biochemical pActivity 8.19
- MBOAT7: biochemical pActivity 6.7
- SUPT16H: biochemical pActivity 6.83
- HACD3 (3-hydroxyacyl-CoA dehydratase 3): biochemical pActivity 7.76
- H1-0: biochemical pActivity 5.89
- MCM2: biochemical pActivity 8.62
- EPHA3: cellular pActivity 7.3
- CAMK2G: biochemical pActivity 7.95
- GSKIP: biochemical pActivity 5.82
- DERL1: biochemical pActivity 4.55
- CCNB2: biochemical pActivity 5.03
- GRAMD1A: biochemical pActivity 6.38
- PRDX3 (peroxiredoxin 3): biochemical pActivity 5.34
- TYK2: biochemical pActivity 6.23
- AGPAT2: biochemical pActivity 5.84
- HDAC6: biochemical pActivity 5.53
- HCCS: biochemical pActivity 6.84
- EIF3M: biochemical pActivity 7.3
- UBQLN2: biochemical pActivity 4.56
- MAPK9: biochemical pActivity 5.02
- RRS1: biochemical pActivity 7.27
- RPS6KA3: biochemical pActivity 5.24
- EIF2A: biochemical pActivity 7.46
- MAPKAPK5: biochemical pActivity 7.36
- CAPZB: biochemical pActivity 6.41
- SEC63: biochemical pActivity 7.46
- PLEC: biochemical pActivity 7.96
- CTNNBL1: biochemical pActivity 5.37
- MRPS18A: biochemical pActivity 7.24
- CDK4: biochemical pActivity 5.0
- CCNB1: biochemical pActivity 5.37
- GSTO1: biochemical pActivity 7.03
- PSMA6: biochemical pActivity 7.39
- MAP2K2: biochemical pActivity 5.67
- CAPZA1: biochemical pActivity 5.84
- PHKA2: biochemical pActivity 5.96
- SMPD4: biochemical pActivity 7.05
- CDC42: biochemical pActivity 8.35
- SHMT2: biochemical pActivity 6.46
- SMC4: biochemical pActivity 5.14
- UCHL1: biochemical pActivity 6.97
- SUCLG1 (succinate-CoA ligase GDP/ADP-forming subunit alpha): biochemical pActivity 6.06
- DNPEP: biochemical pActivity 5.82
- ACSL1: biochemical pActivity 8.18
- XRCC6: biochemical pActivity 7.25
- BTF3: biochemical pActivity 6.62
- COG8: biochemical pActivity 6.09
- XRN2: biochemical pActivity 7.94
- ERLIN2: biochemical pActivity 5.51
- LIG3 (DNA ligase 3): biochemical pActivity 7.55
- ASNS: biochemical pActivity 6.11
- CDC5L: biochemical pActivity 7.01
- RRP12: biochemical pActivity 9.59
- SRSF3: biochemical pActivity 7.09
- FRK: biochemical pActivity 5.53
- TAOK3: biochemical pActivity 7.3
- SF3B1: biochemical pActivity 5.52
- QDPR: biochemical pActivity 4.78
- SSBP1 (single stranded DNA binding protein 1): biochemical pActivity 7.46
- SRSF6: biochemical pActivity 4.49
- SLC30A7: biochemical pActivity 8.69
- NUCLEOLIN: biochemical pActivity 4.52
- RAB5B: biochemical pActivity 7.49
- ADH5: biochemical pActivity 5.31
- AP1G1: biochemical pActivity 5.86
- PPIH: biochemical pActivity 7.49
- ZMYND8 (zinc finger MYND-type containing 8): biochemical pActivity 8.88
- HBS1L: biochemical pActivity 7.37
- SLC43A3: biochemical pActivity 4.47
- MAPK10: biochemical pActivity 5.84
- FYN: biochemical pActivity 6.05
- ERGIC1: biochemical pActivity 4.97
- THRAP3: biochemical pActivity 5.9
- TUBB4B: biochemical pActivity 8.92
- RECQL: biochemical pActivity 4.92
- ZW10: biochemical pActivity 7.26
- CCT7: biochemical pActivity 6.93
- PURB: biochemical pActivity 7.7
- CLTB (clathrin light chain B): biochemical pActivity 5.97
- ANXA3: biochemical pActivity 8.36
- TOP1: biochemical pActivity 8.19
- ALG1: biochemical pActivity 7.81
- CAB39: biochemical pActivity 8.11
- NDUFB5: biochemical pActivity 4.73
- PSMC3: biochemical pActivity 8.3
- PSMD8: biochemical pActivity 7.47
- RPS24: biochemical pActivity 6.5
- TMEM43 (transmembrane protein 43): biochemical pActivity 4.97
- API5 (apoptosis inhibitor 5): biochemical pActivity 7.25
- SRP54: biochemical pActivity 4.28
- LONP1: biochemical pActivity 7.19
- PPP6R1: biochemical pActivity 8.85
- NDUFB10: biochemical pActivity 7.0
- KATNAL2: biochemical pActivity 8.19
- LPXN (leupaxin): biochemical pActivity 6.2
- DDX6: biochemical pActivity 6.96
- ATIC: biochemical pActivity 7.14
- FKBP5: biochemical pActivity 7.27
- SNAP23: biochemical pActivity 6.41
- PEPD: biochemical pActivity 6.26
- PAICS (phosphoribosylaminoimidazole carboxylase and phosphoribosylaminoimidazolesuccinocarboxamide synthase): biochemical pActivity 7.26
- AP1M1: biochemical pActivity 7.04
- REL: biochemical pActivity 5.88
- TRAF2: biochemical pActivity 6.25
- RPS23: biochemical pActivity 9.21
- PKN2: biochemical pActivity 7.38
- PTDSS2: biochemical pActivity 4.88
- NIPSNAP3A: biochemical pActivity 5.66
- TTI2: biochemical pActivity 4.89
- COPS8: biochemical pActivity 5.81
- PNP: biochemical pActivity 4.38
- MYL6: biochemical pActivity 7.09
- CBS: biochemical pActivity 5.32
- UROD: biochemical pActivity 4.02
- COPG1: biochemical pActivity 5.56
- AKT2: biochemical pActivity 5.21
- SERPINB1: biochemical pActivity 7.25
- FECH: biochemical pActivity 5.09
- ACLY: biochemical pActivity 4.67
- DDR2: biochemical pActivity 6.53
- SF3A2: biochemical pActivity 4.19
- DAZAP1: biochemical pActivity 7.72
- ORMDL3: biochemical pActivity 5.13
- TRMT1L: biochemical pActivity 7.81
- SMARCA5: biochemical pActivity 6.84
- SACK1A: biochemical pActivity 7.81
- RAB14: biochemical pActivity 5.35
- UTP18: biochemical pActivity 7.52
- RPL38: biochemical pActivity 7.56
- COPB1: biochemical pActivity 6.03
- TMEM126A: biochemical pActivity 5.73
- MED23: biochemical pActivity 5.33
- PSME3: biochemical pActivity 7.26
- ADK (adenosine kinase): biochemical pActivity 7.84
- RASSF2: biochemical pActivity 5.5
- MICOS13: biochemical pActivity 6.77
- CNOT1 (CCR4-NOT transcription complex subunit 1): biochemical pActivity 7.69
- PAK2: biochemical pActivity 4.37
- SRPRB: biochemical pActivity 4.36
- LDHA: biochemical pActivity 4.66
- NEK3: biochemical pActivity 5.04
- IMMT: biochemical pActivity 8.13
- COPE: biochemical pActivity 6.9
- EIF2S2: biochemical pActivity 5.1
- DPYSL2: biochemical pActivity 5.06
- CLIC1: biochemical pActivity 4.68
- SAV1: biochemical pActivity 6.51
- TMEM41B: biochemical pActivity 5.7
- PRPH: biochemical pActivity 6.4
- MRM1: biochemical pActivity 7.25
- RAB39A: biochemical pActivity 7.89
- CCNT1: biochemical pActivity 7.31
- PHPT1: biochemical pActivity 7.24
- FBL: biochemical pActivity 7.67
- EXOC1: biochemical pActivity 7.1
- RPL35A: biochemical pActivity 7.78
- NOP2 (NOP2 nucleolar protein): biochemical pActivity 6.44
- COPB2: biochemical pActivity 6.54
- BRIX1: biochemical pActivity 5.86
- PEBP1: biochemical pActivity 7.08
- ADA (adenosine deaminase): biochemical pActivity 6.61
- MYCBP2: biochemical pActivity 8.21
- NQO1: biochemical pActivity 4.77
- IMPDH2: biochemical pActivity 6.83
- PSIP1: biochemical pActivity 4.22
- CARM1 (coactivator associated arginine methyltransferase 1): biochemical pActivity 6.96
- CCNA2 (cyclin A2): biochemical pActivity 6.3
- RPS15A: biochemical pActivity 5.27
- ACVR1B (activin A receptor type 1B): biochemical pActivity 7.6
- AP3M1: biochemical pActivity 5.49
- AKT1: biochemical pActivity 6.71
- PGLS: biochemical pActivity 8.02
- ETFA: biochemical pActivity 7.03
- PRPF19: biochemical pActivity 4.36
- QTRT2: biochemical pActivity 9.39
- ATP5F1B (ATP synthase F1 subunit beta): biochemical pActivity 5.64
- TRAP1: biochemical pActivity 5.05
- CIAPIN1: biochemical pActivity 4.1
- SYNGR2: biochemical pActivity 5.72
- GNPDA1: biochemical pActivity 8.07
- SRI: biochemical pActivity 4.8
- DDB1: biochemical pActivity 6.86
- PPP1R7: biochemical pActivity 7.34
- OTUB1: biochemical pActivity 6.18
- SLC75A1: biochemical pActivity 7.15
- RCSD1: biochemical pActivity 7.31
- PUF60: biochemical pActivity 8.23
- PDHB: biochemical pActivity 5.2
- EFTUD2: biochemical pActivity 7.23
- CSE1L: biochemical pActivity 6.31
- OGFR: biochemical pActivity 6.71
- CORO1A: biochemical pActivity 7.29
- STOML2: biochemical pActivity 7.41
- XPOT (exportin for tRNA): biochemical pActivity 7.53
- SEPTIN8: biochemical pActivity 4.46
- SNRPE: biochemical pActivity 5.1
- GOLIM4: biochemical pActivity 5.57
- ERLIN1: biochemical pActivity 8.36
- TUBB3: biochemical pActivity 6.97
- SIK3: biochemical pActivity 5.07
- SLC12A2: biochemical pActivity 5.55
- ATP1A1: biochemical pActivity 6.26
- SLC33A1: biochemical pActivity 5.82
- TMEM164 (transmembrane protein 164): biochemical pActivity 5.59
- HYOU1: biochemical pActivity 7.28
- YWHAQ: biochemical pActivity 5.89
- UBE2M: biochemical pActivity 6.97
- CD68: biochemical pActivity 7.32
- UBAP2L: biochemical pActivity 4.84
- U2SURP: biochemical pActivity 5.72
- DDR1: biochemical pActivity 7.07
- RPL4: biochemical pActivity 4.6
- ZFP3: biochemical pActivity 5.52
- GDI1: biochemical pActivity 5.5
- VMP1: biochemical pActivity 5.71
- SLC39A14: biochemical pActivity 5.52
- NDUFS3: biochemical pActivity 8.7
- TIPRL: biochemical pActivity 5.16
- HNRNPA3: biochemical pActivity 5.97
- NRDC: biochemical pActivity 5.41
- MT-CO3: biochemical pActivity 5.58
- RAVER1: biochemical pActivity 7.9
- S100A6: biochemical pActivity 4.94
- GMPS: biochemical pActivity 6.76
- GSR (glutathione-disulfide reductase): biochemical pActivity 4.61
- PSME2: biochemical pActivity 5.01
- COG3: biochemical pActivity 4.69
- HSP90B1: biochemical pActivity 7.25
- HLA-A: biochemical pActivity 7.26
- MSN: biochemical pActivity 6.59
- EIF3K: biochemical pActivity 6.04
- IDH2: biochemical pActivity 4.77
- ZC3HAV1L: biochemical pActivity 5.66
- VCP: biochemical pActivity 7.15
- VCL: biochemical pActivity 4.17
- HDHD5: biochemical pActivity 4.31
- GALC: biochemical pActivity 5.06
- FLNA: biochemical pActivity 4.67
- UBXN4: biochemical pActivity 5.28
- NTRK1: biochemical pActivity 6.26
- MYH9: biochemical pActivity 7.01
- SLC67A1: biochemical pActivity 4.88
- FXR1: biochemical pActivity 8.71
- TTI1: biochemical pActivity 8.93
- FN3K: biochemical pActivity 6.54
- NAPRT: biochemical pActivity 9.3
- EEF2: biochemical pActivity 4.9
- ABCE1: biochemical pActivity 9.44
- PPID: biochemical pActivity 6.72
- DHX36: biochemical pActivity 5.02
- INCENP: biochemical pActivity 6.69
- OR10J3: biochemical pActivity 5.76
- PEF1 (penta-EF-hand domain containing 1): biochemical pActivity 4.97
- RUVBL2 (RuvB like AAA ATPase 2): biochemical pActivity 7.32
- SEC11A: biochemical pActivity 5.17
- TUBB8: biochemical pActivity 5.36
- TFRC: biochemical pActivity 5.13
- ZNF277: biochemical pActivity 9.0
- CTSZ: biochemical pActivity 5.06
- ARF4 (ARF GTPase 4): biochemical pActivity 7.63
- ARAF: biochemical pActivity 5.87
- GAPVD1: biochemical pActivity 5.03
- MAPK1: biochemical pActivity 7.66
- GAP43: biochemical pActivity 7.29
- DNAJA1: biochemical pActivity 5.54
- PDLIM5: biochemical pActivity 8.69
- FAU: biochemical pActivity 4.91
- IRAK1: biochemical pActivity 7.53
- DCK: biochemical pActivity 8.51
- TPI1: biochemical pActivity 7.2
- PRKAA1: biochemical pActivity 7.42
- MYO1F: biochemical pActivity 6.98
- SLC39A7: biochemical pActivity 7.87
- PPIB: biochemical pActivity 7.23
- NCDN: biochemical pActivity 4.56
- PFKP: biochemical pActivity 8.24
- MSH6: biochemical pActivity 7.31
- EIF2B3: biochemical pActivity 6.48
- MAPK11: biochemical pActivity 5.32
- MLST8: biochemical pActivity 5.67
- TRIM25: biochemical pActivity 7.28
- SOD1: biochemical pActivity 4.79
- GPAA1: biochemical pActivity 6.08
- SLC25A5 (solute carrier family 25 member 5): biochemical pActivity 6.73
- RBM17: biochemical pActivity 7.41
- ACOT7: biochemical pActivity 6.78
- TMSB4X: biochemical pActivity 5.4
- ATP5PO: biochemical pActivity 7.69
- TMEM97: biochemical pActivity 7.04
- CALU: biochemical pActivity 5.47
- RPL30: biochemical pActivity 5.8
- ADRM1: biochemical pActivity 7.87
- FLNB: biochemical pActivity 7.03
- AARS1: biochemical pActivity 4.44
- CILK1: biochemical pActivity 7.7
- NUP93: biochemical pActivity 5.81
- ERAL1: biochemical pActivity 7.16
- COL14A1: biochemical pActivity 9.24
- PRDX6: biochemical pActivity 7.21
- CIT: biochemical pActivity 4.81
- BCAT1: biochemical pActivity 5.3
- RPS28 (ribosomal protein S28): biochemical pActivity 7.22
- CAMK4: biochemical pActivity 5.56
- AP2A2: biochemical pActivity 4.9
- EPRS1: biochemical pActivity 5.92
